Gene set: MKRN3 human tf ARCHS4 coexpression
Species: Homo sapiens
Database: Enrichr library ARCHS4 TFs Coexp
Set type: genes whose expression correlates most with the named gene across public RNA-seq samples
Resource: http://amp.pharm.mssm.edu/archs4

Genes (299):
ABCB6, ABCB9, ABCF3, ABITRAM, AC002429.5, AC007272.3, AC010980.2, AC080125.1, AC093838.4, AC114812.9, AC118758.1, AC129778.2, ACBD7, ACKR3, ACOT7, ACSM6, ACTG1P1, ADGRD2, AF186192.5, AK3P3, AK8, AKAP9, AKT3, AL365181.1, AL365202.1,
AMER2, ANKRD12, ANKRD36C, ANKRD6, AP006285.1, AP006285.2, APC, ARHGAP21, ARK2C, ASXL3, ATAT1, ATRX, BAK1P1, BCL7A, BMERB1, BRD3OS, BYSL, C16orf46, C16orf95, C18orf32, C1orf74, C2orf81, C2orf92, C9orf72, CCDC28B,
CCDC88A, CD200, CD300LD, CDH2, CEP170, CEP89, CEP97, CFAP299, CIART, CLCN2, CLVS1, COQ9, COX7A2P1, CRB1, CRMP1, CTA-963H5.5, CTD-2245F17.3, DCHS1, DLX2, DNAAF5, DNAH10OS, DPF1, DPYSL5, DRAXIN, DTD1,
DYNAP, E2F1, EFCC1, EIF1B, ELMOD3, FAM185BP, FAUP2, FBXO48, FEZ1, FGF11, FNTB, FRMPD3, FTSJ1, FXYD6, FZD3, GALE, GALNT16, GAPDHP31, GDPD1, GEMIN8, GNG2, GNG4, GNG5B, GRIA3, GSTA4,
GTF3C5, GUSBP1, GUSBP3, HECTD2, HILPDA, HMGB1P24, HMGB1P41, HMGCL, HNRNPA1P11, HSD11B1L, HTR3B, IARS2P1, IFT70A, ITSN1, IZUMO1, IZUMO2, JAKMIP2, JPT1, KBTBD6, KLHL7, KRTAP9-6, LDHAL6CP, LINC00265-2P, LINC00674, LINC02210,
LMO1, LRRC37A7P, LRRC49, MACROH2A2, MAGED1, MAGED4B, MAGEL2, MAGI1, MAP1B, MAP2, MAP3K13, MAP9, MAPK10, MCM5, METTL6, MLLT11, MTCL3, NARF, NCBP2, NDN, NDUFB10P2, NIT1, NKAIN4, NME6, NOL4L,
NOVA1, NPAP1, NPFFR1, NREP, NRM, NRXN3, NUDT3, NUS1P1, ODAPH, PAFAH1B3, PAIP2, PAPSS1, PCDHA13, PCDHA6, PCDHA9, PCDHB15, PCDHB2, PDCD7, PFN2, PJA1, PKD1L2, PMVK, PNPLA3, POU3F3, PPP5D1P,
PROKR2, PRORY, PXYLP1, RBFOX2, RBM4B, RCN2, RFT1, RFX3, RNFT2, ROBO2, RP1-76C18.1, RP11-17M15.2, RP11-201O14.2, RP11-23F23.3, RP11-307A17.2, RP11-386G11.11, RP11-472B18.1, RP11-640N20.6, RP11-722G7.1, RP11-749H20.3, RP13-198D9.4, RP5-1000K24.2, RPL17P19, RPL19P20, RPL7P9,
RPS20P5, RSPRY1, RTN1, SCOC, SCRG1, SCUBE1, SETBP1, SH2D6, SLC35E2A, SLC52A1, SLITRK1, SNTG1, SORBS2, SOX11, SOX4, SP9, SPACA7, SPINK9, SPMIP2, SRGAP3, ST8SIA2, STMN1, STRIP1, TADA1, TAGLN3,
TCAF1P1, TCF12, TCF4, TFDP2, TFIP11, THAP12P9, THAP2, TIAM2, TK1, TM2D3, TMEM116, TMEM213, TMEM254, TMEM266, TMEM35A, TMEM95, TMSB15A, TMSB15B, TOX, TPTE2P2, TRO, TSLIG3C, TTC3, TTYH1, TUBA1A,
TUBA5P, TUBAP2, TUBB2B, UFL1, UPF3A, UQCRC1, USP49, VN2R19P, VPS26B, VWC2, WSB1, XKR5, XYLB, YPEL1, ZBTB8B, ZDHHC11B, ZDHHC15, ZGLP1, ZKSCAN1, ZNF112, ZNF114, ZNF248, ZNF285BP, ZNF286B, ZNF287,
ZNF321P, ZNF347, ZNF382, ZNF404, ZNF43, ZNF431, ZNF462, ZNF471, ZNF529, ZNF536, ZNF559-ZNF177, ZNF564, ZNF570, ZNF608, ZNF627, ZNF680, ZNF713, ZNF738, ZNF781, ZNF784, ZNF839, ZNF891, ZNF91, ZSCAN5A
